Organism: Homo sapiens
Source: miEAA, miRPathDB GO Biological process mature

microRNAs (8):
hsa-miR-361-5p, hsa-let-7a-2-3p, hsa-let-7g-3p, hsa-miR-425-3p, hsa-let-7c-3p, hsa-miR-16-1-3p, hsa-miR-543, hsa-miR-214-3p

microRNA set: negative regulation of DNA repair
